Gene list: RNF113A
Species: Homo sapiens
Database: Enrichr library Enrichr Submissions TF-Gene Coocurrence
Set type: genes that most often occur with a transcription factor in gene lists submitted by users
Resource: http://amp.pharm.mssm.edu/Enrichr

Genes (299):
POP7, RPS6, RPS25, DHX8, POLR2I, RPS9, SSRP1, TRMT112, HSP90AB1, LGALS1, DDIT3, EEF1A1, RPLP0, NOP53, FEN1, NME1, H1-2, PXDN, CTDSP2, CIAO2B, UTP3, EEF1B2, NDUFB10, BEX3, IER2,
PABPC1, IMP4, LMNA, GUK1, PSMC4, SF3B1, RPS15, RPS29, RPL13, NELFE, JUNB, MCM4, DDR2, PNN, IMPDH2, UBXN1, RPL3, TUBB, HSPB1, RPL28, EEF2, UQCR10, ANXA2, EIF3K, DCTPP1,
RPL31, CEBPB, RPL32, GPI, VPS28, RPL19, MCM5, TIMM10, SARS1, ANXA1, GPX4, JUN, IGBP1, CCT3, SNRPD2, PFN1, ALDOA, CYC1, HSD17B10, HMGB2, ENO1, YARS1, FAU, PCBP1, MCM2,
RPL27, TALDO1, TBCC, RPL6, PSMB3, SMC4, TXNIP, RPL12, GTPBP4, SNRPB, RPS27A, GAPDH, HLA-A, MRPL34, MCL1, EIF1, MCM6, RPS8, ITM2C, MCM7, H2AX, RPL7A, CCT7, EMD, NHP2,
PABPN1, PRNP, SNU13, LRIG1, RUVBL2, BHLHE40, IMP3, TRAF3, RPS16, MRPS7, MRPS12, HSPH1, STIP1, NCOA3, EIF3I, MLF2, GARS1, CDKN1A, IER3, SGK1, BTG1, PHB2, PSMB7, ID1, RPL15,
PFDN5, AURKB, RPL10A, WDR74, SLC25A5, PSMC5, UXT, RRP12, PGM1, CCDC86, FTH1, ATF4, PRDX4, GADD45B, SMIM29, RPL24, HNRNPU, HMGA1, RPS5, RPL27A, EIF6, RPL9, DUSP5, AHNAK, MYC,
ATP6V0B, RPS2, B2M, RACK1, RPL36AL, TSC22D3, NPM1, RPL4, DUSP1, RPL13A, RPS14, RPL35, RPL38, RPL34, RPS4X, RHOB, PKN1, RPS13, CHMP2A, RPLP2, COLEC11, GDF15, EGR1, RPL10, PRPF19,
H1-0, RPS21, ASNS, FOS, RPS15A, RPL39, SEPHS2, SRSF2, MARCKSL1, CSTB, POLR2G, TFRC, RPS27, RPL37A, ID2, DDIT4, RPL14, PKM, COPS6, APRT, TPI1, VCP, POLR2L, RPL30, EIF4A3,
NFKBIA, SQSTM1, SNRPF, MCM3, RPS11, RPS3, JPT1, PRMT1, SOD1, RPN1, HSPA8, ZYX, ZNF622, PSMB4, EIF3B, NDUFB11, DDOST, DPYSL2, RPL36, TUBA4A, ABCB1, RSL1D1, RPL23, IRS2, VIM,
GPS1, AIFM1, MRPL41, NEURL1, PTMA, SF3B5, PSMA7, RPL37, S100A6, NAPSA, NUCLEOLIN, UBA52, AARS1, EEF1D, LAS1L, SNRNP25, PDPK1, HOOK2, RPL8, FLNA, NOP56, DNPEP, BCAP31, NUDC, LSM7,
RPLP1, GADD45A, FAM50A, PGK1, MKNK2, SRCAP, MYL6, NAA10, SF3A3, RPL11, SSR4, RPL18A, WARS1, EIF4A1, TMSB10, RPL18, DDX21, PSMC3, RPS19, NOP2, POLR1G, NDUFA1, RPL5, FBL, EDF1,
GTF2B, EIF3D, RPS10, PITRM1, EIF3G, H2AZ1, RABAC1, CITED2, FANCA, PUF60, ATP6AP1, PSMD8, POLR1B, SRRM2, UTP14A, EPRS1, DKC1, COX4I1, TIMP1, S100A4, NOP58, FTL, RPL29, PSMB5
